Therapeutic Target Database, successful target

Drugs by highest clinical status
Approved: Mipomersen
Phase 4: TKM-ApoB
Investigative: ISIS 147788; ISIS 147483

Function: Apo B-100 functions as a recognition signal for the cellular binding and internalization of LDL particles by the apoB/E receptor. Apolipoprotein B is a major protein constituent of chylomicrons (apo B-48), LDL (apo B-100) and VLDL (apo B-100).
Class: mRNA target
Synonyms: Apolipoprotein B48 (mRNA); Apolipoprotein B-100 (mRNA); Apo B48 (mRNA); Apo B100 (mRNA); Apo B-100 (mRNA)
Gene: APOB
Target: APOB messenger RNA (APOB mRNA)
